Organism: Mus musculus
Source: ChIP-Atlas target genes
Method: ChIP-seq peaks within 1 kb of the transcription start site, averaged over public experiments; at most 1,000 genes are listed

Genes ranked by mean peak score (72):
Oasl1 Sspn Fam98b Ccna1 Cstpp1 Cox8c Wdr36 Sfi1 Cstf1 Aurka Zbed4 Tmco2 Ropn1l Tmprss12 Wdr75 Ptchd3 4930474N05Rik Spag17 Catspere2 Tep1 Catspere1 Asxl2 Sugct Mplkip Ankrd69
Trim59 Habp4 Smpd5 Swi5 Golga2 Gm3629 Dad1 Abhd4 Nbr1 Brca1 Ccnc Thoc1 Fkbp7 Kif2b Mroh2b Clec2m Cabyr Rptor Ints6 Fra10ac1 Cep20 Cfap36 Ndufc2 Sycp3 Taf7l2
Opa1 Etfbkmt Asmt Slc66a2 Galk2 Cops2 Zfand3 Prr30 Desi2 Sypl1 Mtf2 Dync2i2 Usp31 Nt5el Kif20a Brd8 1700029H14Rik Smg8 Treml6 Ddb1 Tbc1d13 Cand1

Factor: Brdt (bromodomain, testis-specific)
